Organism: Rattus norvegicus
Source: Gene Ontology annotations
Aspect: biological process
Evidence codes: IBA biological aspect of ancestor; IEA electronic annotation; ISO sequence orthology; NAS non-traceable author statement

Genes annotated directly (5):
- Adm (adrenomedullin): involved in, IBA; ISO
- Adm2 (adrenomedullin 2): involved in, IBA; IEA; ISO
- Calcrl (calcitonin receptor like receptor): involved in, NAS PMID:21649645; ISO
- Ramp2 (receptor activity modifying protein 2): involved in, ISO
- Ramp3 (receptor activity modifying protein 3): involved in, ISO

Complexes and other annotated entities (2):
- Adrenomedullin receptor AM1 complex: involved in, NAS PMID:21649645
- Adrenomedullin receptor AM2 complex: involved in, NAS PMID:21649645

GO term: adrenomedullin receptor signaling pathway
The series of molecular signals initiated by an extracellular adrenomedullin combining with a dimeric adrenomedullin receptor on the surface of the target cell.
Identifier: GO:1990410
Synonyms: AM receptor signaling pathway
Parent terms: is a calcitonin family receptor signaling pathway
